Relations of Homo sapiens PDE8A in MSigDB transcription factor motif sets, through Pathway Commons

PDE8A has its expression controlled by HNF4A; TCF3.